Organism: Homo sapiens
Source: Human Protein Atlas

Genes (140):
ACKR1, ACVRL1, ADAM15, ADAMTS1, ADCY4, ADGRF5, ADH1B, ADM, ANGPT2, APOL3, APOL4, AQP1, ARAP1, ARHGAP31, ARHGEF1, AVPR2, BCAM, BCL6, BMP1, C1QTNF1, CCM2L, CD34, CD93, CDA, CEBPD,
CHRD, CLDN5, CLEC14A, CLEC1A, CNR1, CSPG4, CYYR1, DENND3, DIPK2B, DLL1, DLL4, ECSCR, EDNRB, EEF2K, EFNA1, EHD4, EMP1, ERG, ESAM, ETS1, ETS2, FABP4, FAM107A, FAM110D, FAM167B,
FLI1, FXYD5, GGT5, GIMAP1, GIMAP4, GIMAP5, GIMAP6, GIMAP7, GIMAP8, GJA4, GPIHBP1, GPR146, HAPLN3, HELZ2, HLA-E, ICAM2, ID3, IGFBP3, IL18R1, IL3RA, INSR, ITGA1, ITGA5, ITGB4, KCNJ8,
L1CAM, LAMA5, LCN6, LGI4, LIMS2, LPL, LRRC32, MAFF, MAP3K6, MCAM, MCF2L, MEGF6, MET, MLKL, MMRN2, MPZL2, NNMT, NOTCH4, NPR1, NR5A2, NRN1, PCDH1, PDE2A, PDLIM1, PECAM1,
PKN3, PLCXD3, POSTN, PTGIR, PTPRB, RAMP3, RIPK3, ROBO4, S1PR1, SEMA4C, SEMA6B, SERPINE1, SH3BGRL2, SHANK3, SLCO2A1, SLFN11, SMAD7, SMTN, SOCS3, SOX13, SPARCL1, SPNS2, SPRY1, SRPX2, ST6GAL1,
ST6GALNAC3, STARD8, TEK, TGFBR2, TIE1, TINAGL1, TMEM273, TMTC1, TNFRSF10A, TNFRSF1B, TNS2, TSPAN7, VWF, ZBTB16, ZNF366

Gene class: Testis - Endothelial cells (cell type enriched in tissue)
